Disease: Glycosylphosphatidylinositol Biosynthesis Defect 17
Species: Homo sapiens
Database: Rat Genome Database disease ontology annotations
Description: An autosomal recessive disorder characterized by variable neurologic deficits that become apparent in infancy or early childhood.
Identifier: DOID:9003249
Synonyms: GPIBD17
Parent terms: is a Glycosylphosphatidylinositol Deficiency
Evidence codes: IAGP association of genotype and phenotype

Genes annotated directly (1):
- PIGH (phosphatidylinositol glycan anchor biosynthesis class H): IAGP from OMIM
